# Rapp-Hodgkin syndrome

Organism: Homo sapiens
Source: Enrichr library Rare Diseases AutoRIF ARCHS4 Predictions
Set type: genes associated with a disease
Resource: https://amp.pharm.mssm.edu/geneshot/

Genes (200):
ACOD1 ADA2 ADCY7 ADGRE2 ADORA2A AIF1 AMPD3 AOAH ARHGAP30 ARID5A ARPC2 ARRB2 BCL3 BTG1 C1QA C1QC C3AR1 C5AR1 CAPG CCL3 CCL3L3 CCR1 CCR5 CCRL2 CD14
CD163 CD274 CD48 CD53 CD68 CD84 CD86 CDC42SE1 CLEC4A CORO7 CSF1R CST3 CTSB CTSS CTSZ CXCL3 CYBB CYTH1 CYTH4 CYTIP DAZAP2 DHX58 EHD1 EMILIN2 EMP3
EVI2A FCER1G FCGRT FFAR3 FGD2 FGD3 FGR FMNL1 FOLR2 FTL GBP2 GLIPR1 GLIPR2 GM2A GPR132 GPR84 GRAMD1A GRN HCK HCLS1 HLA-DPB1 ICAM1 IER3 IFI30 IFI35
IFNGR2 IGSF6 IL10 IL10RA IL1B IL1RN IL27 IL4I1 IL7R IRAK2 IRF1 IRF5 IRF9 ISG20 ITGAM ITGAX JAK3 JUNB KMO LACTB LAPTM5 LCP1 LCP2 LGALS9 LGMN
LILRA6 LILRB1 LILRB2 LILRB3 LILRB4 LILRB5 LITAF LPXN LSP1 LY86 LY96 MAN2B1 MGAT1 MMP19 MMP9 MPEG1 MS4A7 MSC MX2 NAGK NCF2 NECAP2 NFKB1 NFKB2 NFKBIA
NFKBIE NINJ1 NIPAL4 NOD2 NPL OASL OSCAR P2RX7 PFKFB3 PIK3AP1 PIK3R5 PILRA PLAUR PLD3 PLEKHO1 PLEKHO2 PLK3 PPP1R15A PSAP PSTPIP1 PTAFR PTPRE RAB7B RAB8B RASSF5
RELB RHBDF2 RHOG RNASE1 RNASE6 RNF19B S100A4 SCPEP1 SERPINB2 SERPINB8 SHFL SIGLEC1 SIGLEC9 SIRPA SLAMF1 SLAMF7 SLC15A3 SLC2A6 SLC37A2 SLC43A2 SOCS1 SOCS3 SP110 SPHK1 SPI1
SQOR SRC STAB1 STX11 TAP1 THEMIS2 TICAM1 TLR2 TLR8 TMSB4X TNFAIP2 TNFAIP3 TNFAIP8 TNFRSF1B TNFSF8 TNIP1 TNIP3 TOM1 TRADD TRAF1 TYMP TYROBP UNC93B1 VAV1 ZC3H12A
